Organism: Homo sapiens
Source: ChEA3 tissue library, cervix
Content: genes co-expressed with the factor in samples of this tissue

Co-expressed genes (300):
GIP, RPLP2P1, CTD-2410N18.5, CXXC5, SRIP3, CACNG3, RP11-425L10.1, SLC7A5, NICOL1, AC009065.1, FOXO6, RP11-159J3.1, HCN2, RWDD4P2, RP11-174O3.1, NKX2-1, DRD4, RP11-352E6.2, CTB-162E12.1, RPS16P9, RP11-317N8.4, RP5-1061H20.3, LRFN1, RBMXL2, CDKN2A,
MKRN4P, C1QTNF1, CTC-554D6.1, AC009299.5, TMEM160, ACKR3, XTBD1P1, RP1-169K13.3, URGCP-MRPS24, NHERF1, HOXD4, CCDC169-SOHLH2, CROCCP1, MT-ND4, CCDC107, LAGE3, ERG, SALL4P1, LMAN2, TUBB8P5, AC006538.4, FAM171A2, GALR3, RP11-80H5.5, MTND1P15,
CH507-9B2.2, RP11-831H9.11, RPL23AP57, ABCC11, MLF2, PPIAP22, RP11-15K19.2, EPHX1, GOLGA8F, USP2, FAM133A, DPM3, PTMS, ATP6V0C, CLPTM1, CDR2L, BASP1, CCDC116, RPL18AP15, SERPINH1, CYB5R3, TRIM6-TRIM34, ASS1P4, SELENOO, HRCT1,
AC009336.19, ITPKA, LMO1, JSRP1, RP11-419C19.3, VKORC1, NRGN, AL034550.1, FGFRL1, H3P44, ELANE, IRX3, RPL36, MRPL41, PEBP4, RPL37P1, DISP1, SOX18, CCDC51, WBP2, CRELD2, PNKD, CXXC1, EMC6, RP11-251G23.2,
CTD-2269E23.2, GRINA, RP11-529A4.4, SLC25A1, BPIFB4, CTD-2616J11.11, NOC2LP1, RTN4R, NHLH1, FZD2, TSR3, RNASEK, RPLP2, MSMP, ECH1, MIF, ISL2, RPS26P2, CYCSP6, BORCS6, SDF4, CTU1, NKX2-8, HSPB3, ZNF428,
PLPPR2, STRN4, HOMER2P1, DNMT3L, LEFTY1, PVRIG2P, NME4, GAPDHP71, CRTAC1, MTND2P13, SDF2L1, PDXP, CBX4, RPL24P7, NR2F6, RHOT1P3, AC068137.13, ALKBH7, CBFA2T3, AC005014.5, IMPDH1P10, RP11-48O20.5, RPL8, GIPC3, GSK3A,
SNTA1, SYCE3, LOC440461, MRPS34, MTND5P16, PRRX2, BPIFA2, PIK3R2, RP11-1042B17.1, DENND10P1, RP11-435P24.2, EGLN1P1, SNX19P3, RP11-889L3.4, GJD3, RTN2, TUFM, HPD, CTXN1, GADD45GIP1, ALG12, SOX12, MTCO2P22, FAM8A6P, LSM4,
RTP1, EXOSC4, YBX1P2, DLX2, CTC-435M10.3, TMX2-CTNND1, PALM, GAMT, AC098831.4, EEF1A1P34, INPP5J, G6PD, MMP15, S1PR5, RPL19P18, POLDIP3, RP11-350E12.5, RP11-550C4.4, RP11-114H7.2, ROGDI, REEP6, PRR7, PPP5C, ENTREP3, PFN1,
RP1-4G17.5, RP11-201K10.3, SAP25, AC003006.7, IQSEC2, PRELID1P1, WNT6, GPX4, NIPSNAP1, TLX3, CHKB-CPT1B, CH507-9B2.4, NUDT1, PAFAH1B3, NDUFS6, OTX1, TSEN34, RP11-244F12.1, POMGNT2, MTCO1P18, MRPL34, BSG, INAFM1, SGCA, CRYBB2,
TPM2, UCN, CLPP, RNF126, SYT7, ZNRF2P1, BIN1, GPR17, NDUFAF8, CLTA, RP11-655B23.1, P3H2, ERVV-2, ZNF580, HNRNPUL1, HECTD3, FKBP2, MCAT, SAC3D1, GALNT2, TBX15, SNCG, CTD-2587H24.4, EFNA2, LRRC26,
UBE2M, AKR1B1, MZT2B, TBC1D3H, DCLK2, RP11-815J4.7, PRTN3, FURIN, C19orf53, NXPH4, LY6E, CALY, EEF1E1-BLOC1S5, PTGES3L-AARSD1, IDH3G, CD70, DLX1, GOLGA8UP, ACTBP8, BEX3, RP1-179P9.3, PHLDA2, SIGMAR1, CRIP2, HOXC13,
IGHV3-42, AC009517.2, ZIC2, AHRR, ALDOAP1, USF2, NPFF, PLIN4, DUSP23, GLI2, RNF220, GLIS1, RP11-571M6.15, ENDOG, THRA, NME2, CDIP1, IGSF8, LRRC15, RPL38, STUB1, MPV17L2, TUFMP1, CKB, DMAC1

Transcription factor: SP8 (Sp8 transcription factor)
